positive regulation of lipid catabolic process
Sus scrofa, Gene Ontology annotations

Any process that activates or increases the frequency, rate or extent of the chemical reactions and pathways resulting in the breakdown of lipids.

Identifier: GO:0050996
Synonyms: positive regulation of lipid breakdown; positive regulation of lipid catabolism; positive regulation of lipid degradation; up regulation of lipid catabolic process; up-regulation of lipid catabolic process; upregulation of lipid catabolic process
Parent terms: is a positive regulation of catabolic process; is a positive regulation of lipid metabolic process; is a regulation of lipid catabolic process
Regulates: positively regulates lipid catabolic process
Child terms with annotated genes: positive regulation of triglyceride catabolic process (4); positive regulation of fatty acid beta-oxidation (5); positive regulation of phospholipid catabolic process (1)
Aspect: biological process
Evidence codes: IEA electronic annotation; IMP mutant phenotype; ISS sequence or structural similarity

Genes annotated directly (3):
- ADRB3 (adrenoceptor beta 3): involved in, ISS
- SAA2 (serum amyloid A-2 protein): involved in, IMP (occurs in adipocyte) PMID:21701568
- SCT (secretin): involved in, ISS; IEA

Genes annotated directly: involved in, IEA (4):
ABHD5, ADIPOR1, APOA5, ANGPTL3

Further genes annotated to more specific terms (8):
- TWIST1 (twist family bHLH transcription factor 1)
- APOA4 (apolipoprotein A4)
- IRS1 (insulin receptor substrate 1)
- IRS2 (insulin receptor substrate 2)
- PNPLA2 (patatin like phospholipase domain containing 2)
- ENPP7 (ectonucleotide pyrophosphatase/phosphodiesterase 7)
- ABCD1 (ATP binding cassette subfamily D member 1)
- ABCD2 (ATP binding cassette subfamily D member 2)
